Highly expressed in Dental pulp stem cell
Homo sapiens, miEAA, Cellular miRNAome Highly expressed mature

microRNAs (10):
hsa-miR-21-5p hsa-miR-199a-3p hsa-miR-100-5p hsa-miR-148a-3p hsa-miR-27a-3p hsa-miR-30a-5p hsa-miR-221-3p hsa-miR-26a-5p hsa-let-7a-5p hsa-miR-143-3p
